GO term: muscle cell cellular homeostasis
Species: Rattus norvegicus
Database: Gene Ontology annotations
Description: The cellular homeostatic process that preserves a muscle cell in a stable functional or structural state.
Identifier: GO:0046716
Parent terms: is a cellular homeostasis
Aspect: biological process
Evidence codes: IBA biological aspect of ancestor; IEA electronic annotation; IEP expression pattern; ISO sequence orthology; ISS sequence or structural similarity

Genes annotated directly (5):
- Aldoa (aldolase, fructose-bisphosphate A): involved in, ISO
- Mtm1 (myotubularin 1): acts upstream of or within, ISO | involved in, IBA; ISO
- Ppp3cb (protein phosphatase 3 catalytic subunit beta): involved in, IEP PMID:11997253
- Pfkm (phosphofructokinase, muscle): involved in, ISO
- Sod1 (superoxide dismutase 1): acts upstream of or within, ISO | involved in, ISS

Genes annotated directly: acts upstream of or within, ISO (13):
- Apc (APC regulator of WNT signaling pathway)
- Cfl2 (cofilin 2)
- Dmd (dystrophin)
- Gaa (alpha glucosidase)
- Hif1a (hypoxia inducible factor 1 subunit alpha)
- Il6 (interleukin 6)
- Lamp2 (lysosome associated membrane protein 2)
- Lox (lysyl oxidase)
- Ostn (osteocrin)
- Plg (plasminogen)
- Srf (serum response factor)
- Tgfb1 (transforming growth factor, beta 1)
- Trim32 (tripartite motif-containing 32)

Genes annotated directly: involved in, IEA; ISO (4):
Large1, Mstn, Bag3, Chrna1
